Relations of Homo sapiens PORCN in MSigDB transcription factor motif sets, through Pathway Commons

PORCN has its expression controlled by EGR1; GTF3A; JUN; LEF1; MTF1; POU3F1; SP1; ZBTB14; ZEB1.